Organism: Homo sapiens
Source: Enrichr library Rummagene signatures
Set type: gene sets mined from supplementary tables of open-access papers
Resource: https://rummagene.com/

Labelled down (192):
ABCC3, ABI2, ADAM12, ADO, AFTPH, ALDH5A1, ALG8, AMPD2, ANO10, ANXA11, APOL1, APOL2, APOL3, APOL4, ARAP3, ARL6IP5, ATP1B1, ATP6V0D2, BCAR3, BID, BIRC3, BMAL2, BRPF1, BTG3, CABIN1,
CARD9, CBX6, CCL17, CCL5, CCNA1, CCR7, CD274, CD40, CD44, CD48, CD83, CD86, CDK14, CDS1, CHST7, CR1, CR1L, CSF2RB, CYLD, CYP1B1, CYTH4, CYTL1, DDX27, DHRS7, DIAPH1,
DIPK1A, DNAJC4, DNAJC5B, EGR2, EHD1, EHF, EMB, EPOP, FARSB, FAS, FCHO1, FCHSD2, FOLR2, FOLR3, G6PC3, GALNT18, GSTK1, HBEGF, HK3, HMGN3, HSD11B1, HTATIP2, HYAL3, IFIH1, IL2RG,
ISOC1, ITGAL, ITGAM, ITPRIPL1, JAML, KLHL5, KYNU, LGALS2, LITAF, LPCAT4, LRRC39, LRRFIP2, LY75, LY75-CD302, LY9, MANF, MB21D2, ME1, METTL1, MICAL2, MICALL2, MID1IP1, MOB3B, MSC, MYCL,
MYCLP1, MYOF, NAA25, NCF2, NFAM1, NIBAN2, NME7, NME8, NR4A3, NRROS, OAS2, OCIAD1, OVOL1, PAPSS1, PDCD4, PEA15, PELP1, PEMT, PHPT1, PLBD1, PLCB1, PLCD1, PLEK, PLGRKT, PMAIP1,
POLR1B, PPARGC1B, PPP1R14A, PSME2, PSTPIP1, PTGS1, PTPRE, RAP1GAP, RASAL2, RASGRP1, RIPK2, RNF122, ROBO3, SARDH, SEMA7A, SFXN4, SIL1, SLAMF7, SLC24A4, SLC25A12, SLC25A29, SLC25A45, SLC27A3, SLC29A3, SLC2A6,
SLC7A11, SNAP23, SOX4, SPINK1, SRD5A3, SRGN, SRSF7, STARD7, SVIL, SYTL1, TAPT1, TBC1D23, TBC1D9, TIMP3, TMEM91, TNFAIP6, TNFSF10, TNFSF13B, TOR3A, TP53I13, TRAF1, TRAF3, TRERF1, TSPAN32, TSPAN33,
TTYH2, TUBA1A, TUBB6, UBA7, VARS1, VILL, VMA22, VSIR, VWA8, WDR74, XAF1, XPO6, YIF1B, ZBTB46, ZFYVE16, ZGLP1, ZNF711

Gene set: PMC10020235-Table 2.xlsx-Sheet1-GSE19198 1H VS 24H IL21 TREATED TCELL DN
Study: PMC10020235, GSE19198
